COMPARTMENTS Curated Protein Localization Evidence Scores
Organism: Homo sapiens
Source: Harmonizome
protein subcellular localization evidence scores by manual literature curation

SYNE1, SYNE2, SYNE3, SUN2, SUN1, SUN3 (linc complex)
ERGIC2, TMED2, TMED1, SLC39A7, YIPF3 (cis-golgi network membrane; The lipid bilayer surrounding any of the compartments that make up the cis-Golgi network. (Gene Ontology, GO_0033106))
DBT, BCKDHA, BCKDK, BCKDHB, SUCLG2, SUCLG1 (mitochondrial tricarboxylic acid cycle enzyme complex; Any of the heteromeric enzymes, located in the mitochondrion, that act in the tricarboxylic acid (TCA) cycle. (Gene Ontology, GO_0030062))
SLC18A2, SLC18A1, SYT1, VAMP2, RAB3A (clathrin-sculpted monoamine transport vesicle membrane; The lipid bilayer surrounding a clathrin-sculpted monoamine transport vesicle. (Gene Ontology, GO_0070083))
